# negative regulation of bone mineralization

Organism: Gallus gallus
Source: Gene Ontology annotations
Aspect: biological process
Evidence codes: IBA biological aspect of ancestor; IEA electronic annotation

Any process that stops, prevents, or reduces the frequency, rate or extent of bone mineralization.

Genes annotated directly (1):
- AHSG (alpha 2-HS-glycoprotein): involved in, IBA

Genes annotated directly: involved in, IEA (5):
- A0A8V0ZRY6
- BCOR (BCL6 corepressor)
- FGF23 (fibroblast growth factor 23)
- GREM1 (gremlin 1, DAN family BMP antagonist)
- PTK2B (protein tyrosine kinase 2 beta)

Further genes annotated to more specific terms (2):
- RFLNB (refilin B)
- RFLNA (refilin A)

Identifier: GO:0030502
Synonyms: down regulation of bone mineralization; down-regulation of bone mineralization; downregulation of bone mineralization
Parent terms: is a negative regulation of ossification; is a regulation of bone mineralization; is a negative regulation of biomineral tissue development
Regulates: negatively regulates bone mineralization
Child terms with annotated genes: negative regulation of bone mineralization involved in bone maturation (3)
